Phenotype: Anasarca
Species: Homo sapiens
Database: Human Phenotype Ontology gene annotations
Description: An extreme form of generalized edema with widespread and massive edema due to effusion of fluid into the extracellular space.
Identifier: HP:0012050
Synonyms: Extreme generalised oedema; Extreme generalized edema
Parent terms: is a Generalized edema

Genes with this phenotype in their diseases (10):
- DEF6 (DEF6 guanine nucleotide exchange factor): immunodeficiency 87 and autoimmunity (OMIM:619573, 1/3)
- DPAGT1 (dolichyl-phosphate N-acetylglucosaminephosphotransferase 1): DPAGT1-CDG (ORPHA:86309, occasional)
- FARSB (phenylalanyl-tRNA synthetase subunit beta): Rajab interstitial lung disease with brain calcifications 1 (OMIM:613658, 1/1)
- NPHS1 (NPHS1 adhesion molecule, nephrin): congenital nephrotic syndrome, Finnish type (OMIM:256300, 2/2)
- PLVAP (plasmalemma vesicle associated protein): diarrhea 10, protein-losing enteropathy type (OMIM:618183, 1/1)
- PMM2 (phosphomannomutase 2): PMM2-CDG (ORPHA:79318, very rare)
- POLG (DNA polymerase gamma, catalytic subunit): mitochondrial DNA depletion syndrome 4a (OMIM:203700, 1/3)
- PRKAG2 (protein kinase AMP-activated non-catalytic subunit gamma 2): lethal congenital glycogen storage disease of heart (OMIM:261740, 1/5)
- SCARB2 (scavenger receptor class B member 2): action myoclonus-renal failure syndrome (OMIM:254900, 1/2)
- UBR1 (ubiquitin protein ligase E3 component n-recognin 1): Johanson-Blizzard syndrome (OMIM:243800)
